Relations of Homo sapiens VAV3 in curated interaction databases, through Pathway Commons

VAV3 interacts with AAMDC (BioGRID) [PMID 32203420]; ALK (IntAct) [PMID 17998938]; AR (IntAct/BioGRID) [PMID 24728074]; ATP5F1C (BioGRID) [PMID 32203420]; BLNK (BioGRID) [PMID 21822214]; CA2 (BioGRID) [PMID 32203420]; CBLB (IntAct/BioGRID) [PMID 32296183]; CCNT1 (BioGRID) [PMID 32203420]; CKAP4 (BioGRID) [PMID 32203420]; CLCC1 (IntAct/BioGRID) [PMID 32203420]; CUL3 (BioGRID) [PMID 35563538]; DDR1 (IntAct) [PMID 22057045]; DDX42 (BioGRID) [PMID 32203420]; EGFR (IntAct/BioGRID/HPRD) [PMID 10938113, 11094073, 12577067, 22973453, 24797263, 25754235 and 2 more]; ERBB2 (IntAct/BioGRID) [PMID 16273093, 22973453]; ERBB3 (IntAct/BioGRID) [PMID 16273093, 22973453]; ERBB4 (BioGRID) [PMID 22973453]; ESR1 (IntAct/BioGRID) [PMID 18518979]; FAM76B (BioGRID) [PMID 32203420]; FIP1L1 (IntAct/BioGRID) [PMID 32203420]; GAB1 (IntAct/BioGRID) [PMID 24728074]; GRB2 (IntAct/BioGRID/HPRD) [PMID 11094073, 12577067, 18654987, 20936779, 21706016, 32296183]; GTF2F2 (IntAct) [PMID 20195357]; IGF1R (BioGRID/HPRD) [PMID 11094073]; INSR (BioGRID/HPRD) [PMID 11094073].
VAV3 interacts with KIT (IntAct/BioGRID) [PMID 24728074]; LCP2 (HPRD) [PMID 14757747, 15708849]; LUC7L2 (IntAct/BioGRID) [PMID 32203420]; MAP3K1 (BioGRID) [PMID 36736316]; MCM7 (IntAct/BioGRID) [PMID 32203420]; MET (IntAct/BioGRID) [PMID 24728074]; NOP58 (IntAct/BioGRID) [PMID 32203420]; PDGFRB (BioGRID) [PMID 10938113]; PIK3R1 (IntAct/HPRD) [PMID 11094073, 16982329]; PLCG1 (HPRD) [PMID 11094073]; PSPC1 (BioGRID) [PMID 32203420]; RAC1 (BioGRID/HPRD) [PMID 10523675]; RBFOX2 (BioGRID) [PMID 32203420]; RBM15 (BioGRID) [PMID 32203420]; RHOA (BioGRID/HPRD) [PMID 10523675, 32203420]; RHOG (BioGRID/HPRD) [PMID 10523675]; RINT1 (IntAct/BioGRID) [PMID 32296183]; ROS1 (BioGRID/HPRD) [PMID 11094073]; RPS27A (BioGRID) [PMID 32203420]; SERPINH1 (BioGRID) [PMID 32203420]; SH3BP2 (IntAct/HPRD) [PMID 14757747, 15345594]; SHC1 (BioGRID/HPRD) [PMID 11094073]; TARDBP (BioGRID) [PMID 32203420]; TNFRSF11A (BioGRID) [PMID 19258703, 27507811]; TRAF1 (BioGRID) [PMID 27507811].
VAV3 interacts with TRAF3 (BioGRID) [PMID 27507811]; TRAF6 (BioGRID) [PMID 27507811]; TRIM67 (BioGRID) [PMID 36215168]; UBA52 (IntAct/BioGRID) [PMID 32203420]; UBB (BioGRID) [PMID 32203420]; UBC (BioGRID) [PMID 32203420]; ZNF326 (BioGRID) [PMID 32203420]; ZRANB1 (IntAct/BioGRID) [PMID 32296183]; ZYX (HPRD) [PMID 8622875].